Gene set: tnfsf4
Organism: Homo sapiens
Source: Harmonizome dataset GeneRIF Biological Term Annotations
Set type: biological term
Association: gene-biological term associations from literature-supported statements describing functions of genes
Measurement: association by literature curation
tumor necrosis factor (ligand) superfamily, member 4. This gene encodes a cytokine of the tumor necrosis factor (TNF) ligand family. The encoded protein functions in T cell antigen-presenting cell (APC) interactions and mediates adhesion of activated T cells to endothelial cells. Polymorphisms in this gene have been associated with Sjogren's syndrome and systemic lupus erythematosus. Alternative splicing results in multiple transcript variants. [provided by RefSeq, Jul 2014] (NCBI Entrez Gene Database, 7292)

Genes (6):
- FAM167A (family with sequence similarity 167 member A)
- TNFSF4 (TNF superfamily member 4)
- BANK1 (B cell scaffold protein with ankyrin repeats 1)
- EBF1 (EBF transcription factor 1)
- TNFAIP3 (TNF alpha induced protein 3)
- TRAF2 (TNF receptor associated factor 2)
